Curated Gene Ontology annotations of one organism
Evidence codes: EXP inferred from experiment; IDA direct assay; IMP mutant phenotype; ISS sequence or structural similarity

acetylxylan esterase activity (molecular function, GO:0046555)
- ce2C (Acetylxylan esterase / glucomannan deacetylase): enables, IDA PMID:19338387
- axe2C (Acetylxylan esterase / glucomannan deacetylase): enables, IDA PMID:19338387

alpha-L-arabinofuranosidase activity (molecular function, GO:0046556)
- arbA (Extracellular exo-alpha-(1->5)-L-arabinofuranosidase ArbA): enables, EXP PMID:9163351; enables, EXP PMID:15708971

alpha-galactosidase activity (molecular function, GO:0004557)
- agaA (Alpha-galactosidase A): enables, IDA PMID:11064195

carboxylic ester hydrolase activity (molecular function, GO:0052689)
- bioC (Biotin biosynthesis bifunctional protein BioHC): enables, ISS

dethiobiotin synthase activity (molecular function, GO:0004141)
- bioC: enables, ISS

magnesium ion binding (molecular function, GO:0000287)
- rspA (D-galactonate dehydratase family member RspA): enables, IDA PMID:24697546

mannan endo-1,4-beta-mannosidase activity (molecular function, GO:0016985)
- manA (Mannan endo-1,4-beta-mannosidase): enables, IDA PMID:7848261; enables, IDA PMID:19441796; enables, EXP PMID:8973192
- man5A (Mannan endo-1,4-beta-mannosidase): enables, EXP PMID:19441796

mannonate dehydratase activity (molecular function, GO:0008927)
- rspA: enables, IDA PMID:24697546

oligosaccharide 4-alpha-D-glucosyltransferase activity (molecular function, GO:0033825)
- agd31B (Oligosaccharide 4-alpha-D-glucosyltransferase): enables, IDA PMID:23132856

transaldolase activity (molecular function, GO:0004801)
- tal (Transaldolase): enables, ISS

xylan alpha-1,2-glucuronosidase activity (molecular function, GO:0033939)
- agu67A (Alpha-glucuronidase): enables, IDA PMID:12169619

biotin biosynthetic process (biological process, GO:0009102)
- bioC: involved in, ISS

carbohydrate catabolic process (biological process, GO:0016052)
- rspA: involved in, IDA PMID:24697546

cellobiose catabolic process (biological process, GO:2000892)
- cel3B (Glucan 1,4-beta-glucosidase, putative, cel3B): involved in, IMP PMID:28118504

cellobiose metabolic process (biological process, GO:2000891)
- cel3B: involved in, EXP PMID:28118504

galactomannan catabolic process (biological process, GO:0051682)
- agaA: involved in, IDA PMID:11064195

galactomannan metabolic process (biological process, GO:0051069)
- manA: involved in, IDA PMID:19441796

glucomannan catabolic process (biological process, GO:2000884)
- ce2C: involved in, IDA PMID:19338387
- axe2C: involved in, IDA PMID:19338387

glucomannan metabolic process (biological process, GO:0010391)
- manA: involved in, IDA PMID:19441796

glucuronoxylan catabolic process (biological process, GO:2000886)
- agu67A: involved in, IDA PMID:12169619

xylan catabolic process (biological process, GO:0045493)
- ce2C: involved in, IDA PMID:19338387
- axe2C: involved in, IDA PMID:19338387

Organism: Cellvibrio japonicus Ueda107
